Gene list: abnormality of homocysteine metabolism
Species: Homo sapiens
Database: Harmonizome dataset HPO Gene-Disease Associations
Description: An abnormality of a homocysteine metabolic process. (Human Phenotype Ontology, HP_0010919)
Link: http://compbio.charite.de/hpoweb/showterm?id=HP:0010919
Set type: phenotype
Association: gene-phenotype associations by mapping disease genes to disease phenotypes
Measurement: association by data aggregation

Genes (9):
ABCD4 MMADHC CBS HCFC1 MMACHC MTR MTRR LMBRD1 MTHFR
